# ino80 complex

Organism: Homo sapiens
Source: Harmonizome dataset GO Cellular Component Annotations 2015
Set type: cellular component

A multisubunit protein complex that contains the Ino80p ATPase; exhibits chromatin remodeling activity and 3' to 5' DNA helicase activity. (Gene Ontology, GO_0031011)

Genes (14):
- ACTL6A (actin like 6A)
- ACTR5 (actin related protein 5)
- ACTR8 (actin related protein 8)
- INO80 (INO80 complex ATPase subunit)
- INO80B (INO80 complex subunit B)
- INO80C (INO80 complex subunit C)
- INO80E (INO80 complex subunit E)
- MCRS1 (microspherule protein 1)
- NFRKB (nuclear factor related to kappaB binding protein)
- RUVBL1 (RuvB like AAA ATPase 1)
- RUVBL2 (RuvB like AAA ATPase 2)
- TFPT (TCF3 fusion partner)
- UCHL5 (ubiquitin C-terminal hydrolase L5)
- YY1 (YY1 transcription factor)

Link: http://amigo.geneontology.org/amigo/term/GO:0031011
